# trans-2-enoyl-CoA reductase (NADPH) activity

Organism: Homo sapiens
Source: Gene Ontology annotations
Aspect: molecular function
Evidence codes: EXP inferred from experiment; IBA biological aspect of ancestor; IDA direct assay; IEA electronic annotation

Catalysis of the reaction: acyl-CoA + NADP+ = trans-2,3-dehydroacyl-CoA + NADPH + H+.

Genes annotated directly (3):
- DECR2 (2,4-dienoyl-CoA reductase 2): enables, IDA PMID:10811639; EXP PMID:11514237
- PECR (peroxisomal trans-2-enoyl-CoA reductase): enables, EXP PMID:10811639; IDA PMID:16546181; IEA; IBA
- TECR (trans-2,3-enoyl-CoA reductase): enables, IEA

Identifier: GO:0019166
Parent terms: is a oxidoreductase activity, acting on the CH-CH group of donors, NAD or NADP as acceptor
